Set: H3K9me3_Adipose Derived Mesenchymal Stem Cell Cultured Cells
Species: Homo sapiens
Database: Harmonizome dataset Roadmap Epigenomics Histone Modification Site Profiles
Set type: histone modification site profile
Association: gene-histone modification site profile associations by modification of histone near gene in cell or tissue
Measurement: histone DNA-binding by ChIP-seq

Genes (124):
MIR299, SEMG2, SNORD114-29, ICAM5, KRTAP8-1, GHSR, OR1A1, ARHGAP39, CCDC185, MIR452, SIRPB1, TMPRSS11GP, SNORA70, LOC401320, SYT13, LOC729911, NACA4P, APRG1, GPR50, OR2A12, MIR514B, MAGEA12, PAPOLB, OR10H3, OR2AT4,
HSP90AA4P, GK2, SPATA31H1, DBX1, ZNF75A, SNX16, SKP1P2, FBLL1, MIR4262, LHX8, NTMT2, MIR3169, ZNF137P, C10orf53, OR1D2, MECOM, TBX20, FRG1, MIR4255, ZNF90, TNK1, SEL1L2, MTRNR2L7, DEFB128, CHODL,
LAS1L, IQCF4P, MIR3689C, OR9G1, MIR520G, CST11, OR2M2, SDR42E1, H3C6, MIR23C, PPBPP2, SNORD115-13, NOS3, UGT1A8, SBF1P1, OR10H4, SLC25A51P1, KIR3DL3, ADAM18, SNORD114-11, LOC100500773, FAAH, FHL1, OGT, CCNQ,
ZFP92, SNORD114-26, SNORD115-35, FAM181B, HOXD10, MAB21L2, LOC730159, FMR1NB, OR10A4, RIC3, ROCK1P1, DEFA6, OR9G9, LOC90246, ERAS, SNORD115-22, SPAG6, KRTAP20-1, CSAG1, LOC100129138, VGLL2, SERPINA9, MIR892B, CRISP2, ZNF449,
OR6N1, OR3A4P, LOC285593, NKX2-3, SNORA11B, HTR2C, ZPBP2, MIR3689D1, DCAF4L2, OR4K17, MCIDAS, ASTN1, RANBP17, OR3A3, DEFB113, MIR9-2, OPN1SW, NKAPL, TIGD7, OR2T4, GABRG2, BIRC8, SNORD114-14, OR5D13
